MAP3K14
Homo sapiens, miEAA, miRTarBase mature

microRNAs (11):
hsa-miR-19a-3p hsa-miR-519d-3p hsa-miR-155-5p hsa-miR-93-5p hsa-miR-520e-3p hsa-miR-20a-5p hsa-miR-19b-3p hsa-miR-106b-5p hsa-miR-17-5p hsa-miR-34a-5p hsa-miR-20b-5p
